Disease: generalized intermediate epidermolysis bullosa simplex 1B
Species: Rattus norvegicus
Database: Rat Genome Database disease ontology annotations
Description: An epidermolysis bullosa simplex that is characterized by widespread blisters that appear at birth or in early infancy and has material basis in heterozygous mutation in the KRT14 gene on chromosome 17q21.
Identifier: DOID:0080511
Synonyms: EBS1B; epidermolysis bullosa simplex generalized type; Epidermolysis Bullosa Simplex, Kobner; Epidermolysis Bullosa Simplex, Koebner Type; epidermolysis bullosa simplex Koebner type; generalized EBS
Parent terms: is a autosomal dominant disease; is a epidermolysis bullosa simplex
Evidence codes: ISO sequence orthology

Genes annotated directly (3):
- Krt14 (keratin 14): ISO from OMIM; ISO from ClinVar PMID:10583131
- Klhl24 (kelch-like family member 24): ISO from ClinVar PMID:27798626
- Krt5 (keratin 5): ISO from ClinVar PMID:20199538
